Organism: Homo sapiens
Source: Human Protein Atlas

Genes (8):
- KLKB1 (kallikrein B1)
- PLG (plasminogen)
- CPB2 (carboxypeptidase B2)
- HRG (histidine rich glycoprotein)
- PLAU (plasminogen activator, urokinase)
- PROS1 (protein S)
- F12 (coagulation factor XII)
- SERPING1 (serpin family G member 1)

Gene class: Fibrinolysis
